# Usp16 (ubiquitin specific peptidase 16) (part 1 of 2)

Organism: Mus musculus
Source: TFLink, small- and large-scale evidence

Targets (7107):
Taf9, Utp23, Pitpnb, Msto1, Rnf122, Ptbp3, Dnajc13, Letm1, Rhbdd1, Kif5b, Zc3h12a, Mapkapk3, Dennd5a, Zfp658, Zkscan1, Pkn3, E2f3, Acyp1, Smarcd3, Fbf1, Ndc80, Ankzf1, Cdc6, Osbp, Slc46a3,
Ptgr2, Focad, Slu7, Cdc5l, Mgat4b, Ergic3, Raly, Sgpl1, Cip2a, Gm11168, Trappc4, Ift20, Mogat1, Sh3glb1, Washc2, Pkd1, Zfp263, Sash1, Sesn2, C1galt1, Fbxl20, BC049762, Qars1, Slc35c1, Ppp1r12a,
Chmp7, Mtfmt, Cfap57, Elk4, Scyl3, Zc3hav1, Polr2a, Uggt1, Fbxo11, Ly86, Tob2, Cyth1, Cutc, Mro, Snx25, Usf3, Prmt7, Sun2, Degs1, Dennd4b, Gbp5, Nptn, Frg1, Pola2, Nipal1,
Btbd7, Lrrc51, Golt1b, Taf5, Mcph1, Esco2, Pabpc1, Ankrd54, Dynll1, Rps8, Helq, Slc39a7, Smc1a, Pdcd2, Cog2, Cenpe, Bcdin3d, Cited2, Lgi4, Ncbp2as2, Sgsm2, Pigs, Cyb561a3, Cyb5b, Map4k1,
Btaf1, Usp9x, Rab22a, Hspa13, Crbn, Ylpm1, Zfp953, Pus7l, Hexb, Plcb3, Plk3, Timm13, Eif3a, Hexim2, Chchd6, Pgrmc1, Nat9, Ap1b1, Zfyve28, Erich1, Rbm3, Cep63, Pi4k2a, Uba5, Atp5f1d,
Atg7, Zfp160, Ddx39a, Pkn2, Itih5, Zwint, Dnhd1, Dctn4, Wdr76, Eif4ebp1, Bckdha, Map1lc3a, Ercc1, Actl6a, Piezo1, Chaf1a, Ivns1abp, Gm29394, Zfp119a, Mrpl57, Acot13, Tmem161b, Hycc1, Git2, Thrap3,
Polr2f, Smpd4, Rnf126, Ntan1, Gmeb1, Rnf44, Endou, Med18, Wsb1, Me2, Kifap3, Retsat, Mef2a, Slc35e2, Epm2aip1, 2310033P09Rik, Phf21b, Stat5b, Atp5mk, Mpp7, Elf4, Zc3h6, Atp2a2, Nap1l4, Arsa,
Csnk2a2, Rab11b, Slc38a7, Psmf1, Zfp810, Lypla2, Wdr83, Scrn3, Smim43, Ehbp1, Ddx47, Mrpl34, Rfxank, Zcchc9, Ncapg, Rpl9, Yars1, Ppme1, Prrc1, Carf, Relb, Snd1, Cacng2, Racgap1, Tfam,
Ext2, Efcab7, Psmb2, Tcf4, Bltp3b, Tmem129, Mrpl16, Pcnx4, Tmem126a, Cnih4, Polr2j, Trappc8, Tmem8b, Tnpo3, Lrrc61, Nusap1, Gadd45a, Ola1, Copa, Dolk, Syt3, Ago3, Wdr44, Cfap61, Mib2,
Ddx27, Batf2, Kcnip4, Cacybp, Flt3l, Pop7, Rpl14, Rngtt, Ralgapb, Vsx2, Pias1, Tmem87b, Oxsm, Rpsa, Gm28041, Vps33a, Fis1, Top1mt, Crcp, Zfp458, Pced1a, Map2k6, Cotl1, Sass6, Rhbdd3,
Acsf3, Cenpt, Setx, Pcp4, Exosc1, Mrpl33, Rnf111, Dtd1, Mrpl9, Mkks, Tmem234, Tab3, Senp3, Cactin, Rmc1, Mbnl1, Wasf1, Cd2bp2, Apbb2, Trip4, Poldip2, Pum3, Fastk, Fam161b, Tcta,
Cd52, Tpra1, Ubiad1, Pigyl, Atp5mg, Telo2, Slc45a4, Rpl17, Cfap97, Irf9, Armc10, Nop53, Amz2, Naa30, Sh3rf1, Zgpat, Rccd1, Eef1akmt3, Prpf18, H2ac25, Senp7, Pds5b, Ubxn1, Ttc13, Kxd1,
Ccdc181, Nfatc2, Plod3, Zfpl1, Mms19, Dnajc8, Cdpf1, Ip6k2, Inka2, Matr3, Os9, Mitd1, Cdc42se1, Rnps1, Ap2b1, Cherp, Eef1akmt4, Map1a, Fundc1, Aqr, Zfp715, Ebag9, Bud23, Lrch4, Rbm7,
Tmem120b, Glyr1, Tmem39b, Trim12c, Rlim, Txndc16, Ly9, Chrng, Slc39a4, Rinl, Dux, Ccnc, Lbh, Mllt3, Rc3h1, Atg4b, Otud7b, Bscl2, Cd53, Ctsc, Psme3ip1, Inpp1, Fbxo7, Guk1, Mad1l1,
Sdf4, Prps1l3, Mapkap1, Ifi27l2a, Sp4, Dnai4, Wrn, Ifnar1, Cd180, Gm49486, Cd40, Mboat7, Ndufb10, Gmip, Zbtb22, Mettl6, Syngr4, Dnai7, Igkv15-103, Tent2, Cdk1, Rrp9, Fam89b, Casp2, Nol8,
Itgav, Etv3, Cmtm7, Mtif2, Dnaaf5, Usp36, Fastkd5, Zswim9, Pbx4, Mrpl30, Pclaf, Sco2, Npm3, Pcmtd2, Mblac2, B9d1, Ttc41, Fam168b, Sowahc, Clcn7, Blnk, St6galnac4, Slc22a5, Mrpl39, Slc35h1,
Eif2s3x, Cramp1, Catsper2, Rusc1, Unk, Magt1, Ccna2, Stil, Socs1, Septin1, Dnttip2, Larp4b, Cep57, Xrn1, Adam9, Synj2bp, Irf4, 2310061I04Rik, Mrpl17, Mis18bp1, Fgd4, Ttc19, Vwa1, Snapc2, Mpz,
Cul3, Sertad1, Prpf19, Pole4, Necap2, Ccdc86, Trpm8, Wdsub1, Stk11, Ess2, Flad1, Ubqln1, Trmt13, Npc1, Id2, H2ac22, Aldh2, Smarcal1, Fbxo47, Calm1, Trim65, Snapin, Deptor, Lnpep, Mbtps1,
Mycbp2, Mastl, Ahsa1, Nelfe, Atad2b, Kidins220, Cep44, Pnkp, Hdhd2, Mybl2, Ubxn2b, Ccp110, Ripk4, Klhdc10, Jmjd4, Snip1, Paxip1, Camkmt, Hist1h2ap, Clk2, Ccdc174, Pik3r3, Taf1a, Hnrnpf, Tnpo2,
Cnpy4, Pigm, Espl1, Mau2, Lsm5, Snu13, Tada3, Nampt, Srsf7, Tasor2, Trub1, Pde4dip, Tsn, Glis1, Gimap8, Asxl2, Vac14, Sec61b, Senp2, Stxbp3, Pold1, Utp15, Cspg5, Pknox1, Azi2,
Thap4, Tctn1, Fancd2, Nme3, Cirsr, Emc7, Ganab, Gtf2h5, Map1lc3b, Dusp3, Rps15, Nxt1, Sdhaf2, Cwc27, Tufm, Slc17a9, Sbno1, Mplkip, Lzic, Dhrs7b, Pik3c2a, Gns, Ablim1, Psmb3, Mad2l2,
Dgat1, Ikzf2, Tmem25, Cln5, Slc27a4, Moap1, Lrrc75a, Tmem208, Mageb3, Immp1l, Atp5f1b, Mrps10, Vps13d, Matcap1, Rac3, Cyth2, Def6, Mars1, Dnajb9, Tmem169, Ptpn6, Lats2, Snx17, Cdk4, Kyat3,
Rras, Eif4e, Parp3, Dgcr6, Atxn3, Cdkn3, Gpr174, Mpzl1, Clcn2, Lyrm2, Gm10941, Dpagt1, Rps9, Irf2bp1, Nbeal1, Isca2, Napsa, Enpp1, Gpr108, Uba1, Lars1, Fnbp1, Ufl1, Prkcd, Tor4a,
Abhd16a, Polr2k, Ldah, Eif3i, Rnf25, Opa1, Stk4, Rpl18a, Gm42878, Rps5, Rps12, Ubl3, Slc35a4, Lca5, Chmp5, Dnaaf19, Trim7, B2m, Zfp868, Slc35b1, Casp6, Xpo5, Lrig2, Ddx25, Uqcc4,
Tnni2, Klhl23, Ncf1, Kif2c, Adsl, Nudt7, Psd4, Btbd8, Eri2, Tube1, Rps3, Cystm1, Cstad, Ssh3, Cisd3, Rprd2, Mphosph8, Vars2, Ube2h, Rab5if, Kbtbd7, Gm20422, Tdp1, Lrrc28, Crlf2,
Pcbp1, Thada, Mettl1, Aldh18a1, Cep120, Il2rg, Tmem175, Larp7, 2810021J22Rik, Nutf2, Elf2, Btbd10, Enkur, Resf1, Poc5, Sphk2, Tubgcp3, Pard3, Ift54, Nubp2, Dph7, Srsf9, Mettl9, Rnf121, Samd8,
Atxn7l1, Ltv1, Kctd5, Atp5me, Myl6, Utp14a, Ucp2, Lrp11, Azin1, Nfkbid, Rpl22, H2bc14, Rpl19, Angpt1, Tsnaxip1, Usp4, Pak1ip1, Abtb1, Sgcb, Tbl3, Slit1, Tamalin, Mr1, Ptprs, Tbc1d1,
Irak4, Cfap20, Ankrd35, Pcyt2, Cct2, Tirap, Ubn1, Fhod1, Snx20, Snx3, Chek2, Slc16a13, Ppia, Dtx3l, Lss, Ppan, Ift22, Gcn1, Mapk9, Pycard, Cnot1, Thap1, Isoc2a, Bcas2, Ahctf1,
Pten, Pim2, Grk5, Zrsr2, Uros, Rpl27a, Megf11, Gem, Ehmt1, Cep85, Ppp2r5b, Anapc7, Arpc5l, Mfge8, Taf11, Bpnt1, Gpn3, Phb2, Zfp87, Hmgb2, Paip2, Gde1, Fbxw2, Ctbs, Dzank1,
Med30, Cdc40, Gcdh, Trim14, Nuf2, Stn1, Rexo1, Arpp19, Flcn, Epb41l1, Ywhag, Etfb, Dusp13, Nfe2l1, Fam216a, Xtbd1, Nle1, Cep41, Rpl31, Ift46, Chst3, Retreg3, Smc6, Gnptab, Slc19a1,
Polr3b, Aip, Ostf1, H2-Ob, Arhgap18, Spcs2, Htra2, Arrb2, Fam117a, Tspan13, Mtch1, Tubgcp5, Rad51ap1, Nup85, Airim, Zbtb5, Noc3l, Daam1, Adam10, Eif2b2, Erlec1, Rpl37a, Fam107b, Hltf, Ttk,
Daxx, Lcmt1, Gm10699, Cybrd1, Zfp113, Akt1s1, Asnsd1, Ube2e3, Scnm1, Ppip5k1, Pwwp2a, Gimap5, Ints5, Usp32, Rhog, Slc25a19, Mybpc1, Prdx4, Cyb5d2, Eaf2, Coa8, Zdhhc18, Slc25a45, Bloc1s2, Bbs4,
Npdc1, Ube2b, Tmem39a, Kdm2b, Zfp7, Ipo13, Ciao3, Rassf4, Cep78, Mbd4, Atg101, Ercc2, Xrcc5, Trmt1l, Selenos, Slmap, Acadm, Mpg, Dph1, Hepacam2, Lpcat2b, Mnmip1, Bub3, Fzr1, Grsf1,
Ino80, Sf3b3, Rtp4, Sumf2, Ift172, Adprs, Tmem248, Entpd1, Aim2, Slc29a3, Hmgcs1, Tnfrsf22, Orai1, Polr2c, Srl, Cipc, Rarg, Leprot, Smim26, Szt2, Cbr4, Acp1, Rnd1, Ostc, Ppm1d,
Pskh1, Ndufa13, Psenen, Fanca, Abcd1, Zfp560, Srd5a1, Abi1, H2-Q7, Sirt1, Smim8, Nicn1, Zfp90, Abcc10, Nasp, Zdhhc12, Rnf40, Rps6, Lmnb1, Ifrd2, Zup1, Mpv17l, Gla, Hsbp1, Prpsap2,
Tasp1, Ndufa5, Rasgrp3, Mrps16, Sdr39u1, Hic2, Fcsk, Tmem230, Mrps14, Ccdc112, Zbtb44, Zxdc, Bud13, Glcci1, Blvra, Lbhd1, Lonp2, Rsph9, Cryl1, Cpsf7, Fnbp4, Zfp949, Ube2d3, Cep57l1, Ik,
Rnf20, Lrrc63, Faap20, Zfp329, Pex6, Dph5, Ermp1, Kcnk10, Pdcl3, Dock4, Abraxas2, Srp68, Atp5mc1, Tbccd1, Bag1, Gps1, Ddit3, Psmd2, Ufm1, Prkn, Btrc, 6430550D23Rik, Prmt2, Rars2, Eif2b4,
Sac3d1, Tmem219, Rspry1, Cdk5r2, Oplah, Knop1, Ppp1cb, Gpnmb, Prpf31, Dtd2, Ehd4, Ttc33, Asf1a, Mthfd1, Uhmk1, Kif11, Rnpep, Trip11, Nmt2, Cox17, Tfg, Hp1bp3, Ngrn, Pebp1, Cybc1,
Bet1l, 9530068E07Rik, Bod1l, Habp2, Shox2, Pex12, Ttll8, Dera, Rbl2, Slx4ip, Uqcc6, Chst12, Elmod3, Pdcd4, Ubtd1, Sf3b2, Exosc8, B3galt4, Fbxo38, Ciao1, Sfpq, Icam2, Asic5, Jpt1, Zfp422,
Slc8b1, Ascc1, Tubgcp4, Slc9a4, Mef2d, Dmxl1, Swi5, Adipor1, Cops4, Sh2d2a, Znhit6, Gramd1a, Abhd18, Eno4, Serpinb6a, Sh3bgrl3, Rbbp4, Cbln3, Mpc1, Kiz, Camsap2, Katnbl1, Coro1a, Ndufaf7, Gabpa,
Ubox5, Asph, Ropn1l, Nop14, Tigd3, Frmd8, Mis18a, Mtfr1, Zfp277, Cnpy3, Pcif1, Mid1, Timm23, Cad, Mief1, Cpsf4, Ppig, Impdh2, Atg12, Hnrnph1, Lyset, Snrpe, Ddit4, Nsrp1, Sirt6,
Dennd10, Med8, Gmfb, Msrb1, H2ac4, Ttc9c, Twf1, Prepl, Rxylt1, Got1, Mrpl32, Eif1, Mtr, Atf5, Mbip, Hinfp, Vwf, Rab6a, Ccpg1, Tpr, Zfp251, Stam, Extl3, Cdk8, U2af1,
Kdm6a, Peds1, Atm, Xrcc3, Dlgap4, Mapk8ip3, Zfp142, Lrrc40, Cln3, Psme3, Mrpl11, Xylt2, Lman2, Man2c1, Decr1, Adcy10, Dis3, Phrf1, Ubn2, Rfng, Slc17a3, Hdac1, Rab5a, Larp1b, Pus1,
Wdr74, Stx17, Zfp956, Zfp386, Gipc1, Sgo1, Syt11, Rpl35a, Depdc1b, Cmtr2, Idh3a, Ddx24, Lrpprc, Ndufv1, Nedd9, Tipin, Rps6kb1, Cnih1, Nucks1, Gnai3, Chfr, Dnaja3, Mdp1, Pxn, Sec61g,
Zfp12, H2-Eb2, Rbm25, Alkbh5, Rsu1, Rbm39, Zscan29, L3mbtl2, Hivep3, Rpl7, Setd1a, Cc2d1a, Zkscan14, Tbc1d20, Scai, Hvcn1, Ssc4d, Akna, Thumpd3, Emp3, Rad21, Spryd3, Gcc1, Zfp879, Gbp9,
Ptcd3, Eya3, Glb1l, Slc35b2, Kctd7, Dnpep, Ccdc34, Pyroxd1, Rpl23a, Ap1s3, Cmtm6, Ppp1r9b, Nfkb1, Arl6ip5, Foxd2, Zfyve21, Atp6v1b2, Ensa, Pop1, Srpk1, Thoc3, Dnali1, Tax1bp3, Capn7, Ly75,
Gm16253, Entpd6, Ubxn6, Sox4, Sh2b2, Nanos1, Zfp961, Tbc1d31, Snrpb2, Fam13b, Rfx2, Egln2, Fam168a, Glul, Tmed7, Rptor, Scaf1, Zfyve1, Mpi, Wbp1l, Rab3d, Sipa1l3, Ap5s1, Qrich1, Rnf185,
Rpa1, Krt72, Ivd, Borcs7, Apobec3, Arrdc2, Sh3gl3, Atp6ap1, Oxr1, Stpg2, Zfp68, Lmbrd2, Usp45, Vma22, Ndor1, D5Ertd579e, Nup188, Tyw2, Ubap2l, Cycs, Sike1, Pip5k1a, Spsb3, Tmem127, Ebf1,
Med6, Vamp4, Huwe1, Atf6, Copb1, Rnpc3, Srebf2, Lamtor5, Eif4e2, Srsf2, Dnal4, Tbc1d7, Phkg2, Mogs, Ccnb2, Agtrap, Hps5, Slc26a6, Hspb9, Myl4, Tial1, Malsu1, Tmem63a, Mknk1, Iws1,
Adar, Naip1, Dgkq, Ccdc191, Prkx, Psme2, Zmym4, Plekha1, Mdm2, Eif1a, Rbx1, Eri3, Zbed6, Ranbp2, Edc4, Csrp1, Trabd, Coa6, Npc2, Dmpk, Eya2, Gm28042, Ccser2, Glud1, Trappc6a,
Smn1, Atp5mj, Trim68, Isy1, E2f5, Kctd10, Prdm4, Brca1, Fmn2, Apaf1, Psmb4, Sarnp, Apoo, Rbm22, Ppdpf, Pigb, Siglecg, Nsd3, Hddc3, Chac1, Junb, Atp23, Tomm22, Vkorc1l1, Otud5,
Eif5a, Slc71a2, Slc25a29, E4f1, Gfpt1, Dpysl2, Mrps5, Elp5, Ints11, Acer3, Oas1b, Phf13, Zfp146, Aplf, Meig1, Slco4a1, Pgbd5, Mterf4, Gsdma2, Selenot, Sh2b1, Smim12, Pfas, Myo1e, P2rx5,
Noc4l, Rab37, Pcyox1l, Tlcd1, Dennd6b, Hadha, Ppie, Iah1, Kif3a, Dpf3, Sp100, Gtf3c1, Pafah1b2, Klf16, Psma5, Ttc4, Emc10, Siah3, Tmem214, Ccdc171, Shq1, Rbm5, Nipsnap1, Pou2f2, Naxd,
Med24, Prdm9, Rps29, Nadk, Stim2, Rsad1, Nap1l1, Tmem143, Stom, Ppp1r1b, Pih1d1, Mapk1ip1l, Get4, Cstf2t, Dctn1, Txlng, Pask, Tbc1d23, Taf3, Oasl2, Itgb3bp, Ccdc62, Hsf1, Cltc, Tma16,
Ap3s1, Fastkd3, Dennd6a, Pdcd2l, Cyp11a1, Tmem184c, Slc25a32, Morf4l2, Zfp738, Zfyve27, Bap1, Lin7b, Cln8, Fbxw11, Uap1, Rab8a, Vps18, Tent5a, Anks6, Usp40, Stk17b, Naa15, Csnk1g2, Cops7b, Gm26965,
Mfap1b, Fbxo33, Invs, Maea, Fus, Slx4, Rffl, Chtf8, Far1, Ddx51, Tmod3, Lrrc56, Mybbp1a, Gm21985, Rab3a, Arl5b, Smarca5, Vps4a, Btf3, Ppid, Dnajc2, Klhdc8b, Txnl1, Cops7a, Fbl,
Saxo6, Zfp729a, Dhx30, Ppp4r3a, Tmem167, Fbxo48, Zfp28, Cep68, Ccdc124, Bcl2l1, Zcchc4, Arl1, Ccdc93, Arpc5, Necap1, Ptges3l, Snx18, Smyd4, Vcf2, Nolc1, Dgat2, Ercc6l, Gstm4, Safb2, Ywhah,
Vgll4, Mlx, Hes6, Dcun1d4, Sars1, Diablo, Stat5a, Cops8, Dnaja1, Arl15, Tbc1d32, Rer1, Gsk3b, Ddb1, Actr1b, Ywhab, Lias, Sec61a1, Tmem147, Cdh26, Cpd, Rab30, Cdc25b, Trmt61a, Cox6c,
Or8b51, Ccdc87, Acad10, Aqp4, Lrrc20, Inpp5a, Srm, Zfp383, Rad18, Mrpl1, Enkd1, Fpgs, Hps6, Dnttip1, Pacrgl, Cpm, Pars2, Dcaf10, Zfp664, Actr3, Mcm7, Mtg2, Rassf7, Slc35e3, Rab1b,
Gm20390, Emc2, Bicd2, Ubl5, Elf1, R3hdm2, Naa25, Rbm12b2, Tsnax, Thoc6, Trap1, Dhtkd1, Ndufaf4, Mafg, Zw10, Impact, Sell, Foxred2, Il4ra, Eml6, Fggy, Parl, Ifi35, Hsdl2, Stxbp2,
Peak1, Tmem106b, Zranb1, Wdfy2, Zfp932, Cfp, Chst14, Zmynd8, Serinc3, Med28, Copb2, Senp1, Wdr35, Gm20479, Nek11, Gba1, Cyb5d1, Ccnk, Adarb1, Exosc4, Homez, Ece2, Zbtb6, Rb1cc1, Rad51,
Mterf3, D8Ertd738e, Cr2, Gpank1, Swsap1, Sh2d3c, Myo5b, Gbp4, Fam162a, Fto, Iba57, Slc4a1ap, Hspe1, Zfp316, Trmo, Psmb1, Brd10, Ice1, Irs2, Taf8, Urb2, Nol7, St3gal2, Gm11175, Ints2,
Strn3, G6pc3, Ark2n, Thnsl1, Nipsnap2, Slc30a5, Cpsf2, Eif5b, Ube3b, Gid4, Ndufb4, H2bc18, Rad51c, Manf, Ccny, Zfyve19, Inip, Metap1d, Rbak, Gigyf2, Mrps12, Mast4, Foxn3, Copg1, Tbc1d10a,
Sbno2, Spg11, Hs6st1, Plcxd2, Zscan2, Arhgap8, Bnip3l, Sp3, Spdye4b, Slc2a3, Pdzk1, Nmnat1, Ndufc1, Myo19, Hectd4, Nrros, Apobec1, Mcee, Tmsb15b1, Prpf40a, Ncoa5, Pick1, Tnfrsf13c, Atg3, H2bc9,
Plk4, Cog8, Usp31, Ptpru, Timm10, Arpc3, Dennd1c, Zfp958, Zfp438, Ormdl2, Ttbk2, Poll, Ints10, Ilf3, Eif4h, Tesmin, Dnlz, Grcc10, Med29, Psip1, Ubxn4, Eef1a1, Sos1, Fancc, Hsd17b4,
Tut7, Ercc3, Vamp5, Snrpf, Cdkn2aip, Slc2a7, Pcnp, Imp3, Mettl5, Pbrm1, Ctdp1, Kdm4c, Recql4, Map3k14, Ppip5k2, Wiz, Dtwd1, Rhot2, Slc20a1, Vps8, Anapc10, Zranb3, Lipt2, Exoc4, Luc7l3,
Slc25a26, Pde6d, Prss51, Commd10, Cat, Mapk1ip1, Ttc39b, Zfp574, Cnot3, Ctc1, Alg5, Spink10, Chpf, Hdgfl2, Dph2, H2-M3, Slc39a13, Slc4a2, Vps26c, Slc27a2, Rnf13, Gstcd, Ssr2, Mtmr3, Lztr1,
Trim26, Arl16, Gart, Fkbp15, Slc1a5, Arrdc3, Lgmn, Clspn, Nol10, Spa17, Nagk, Znhit2, Kif3b, Cib1, Rreb1, Pglyrp2, Abi3, Zfp184, Perm1, Wdr47, Hnrnph2, Septin2, Gle1, Zc3h7a, Fam111a,
Brpf3, Zcwpw1, Slc15a4, Coa4, Rbm45, Eepd1, Sec16a, Kctd12, BC029722, Vmn2r124, Rps14, Rap1gds1, Ctsd, Cenpw, Prkca, Gfod2, Srr, Noc2l, Lrwd1, Harbi1, Zfp954, Ranbp1, Tyw3, Dusp28, Ndufb2,
Fam98b, Cstb, Cops9, Ankrd52, Appl1, Inpp4b, Lsm8, Iqsec1, Tmem245, Cdk10, Mfn1, Cox10, Calhm4, Aurkaip1, Ccdc150, Gemin6, Cabcoco1, Dock10, Herc1, Cdkl4, Fnbp1l, Ociad1, Elp3, Smg1, Pcyox1,
Grk4, Nsfl1c, Jarid2, Stt3a, Drc3, Trappc13, Birc2, Csrp2, Pabpn1, B4galt1, Ap2a2, Trim25, Chp1, Nek4, Arid1a, Gimap9, H13, Adamts6, Cs, Slc39a3, Rps27a, Jmjd6, Zfp41, Rpn1, Gatad1,
Asb7, Pdia4, Tmem60, Gm10644, Saraf, Psma3, Dpm3, Mamdc4, Neurl4, Tom1l2, Yju2b, Golph3l, Ppcs, Unc119b, Pnisr, Ybx1, Srf, Kcnq4, Rabep1, Lancl1, Coq4, Exosc5, Nek9, Parn, Myl12a,
Tpgs1, Med15, Slc72a1, Zfp827, Rps6kb2, Thg1l, Phb1, Nanp, Abraxas1, Orai2, Slc25a46, Zmym1, Zfp354c, Mcfd2, Khdc4, Crnkl1, Rpe, Hacl1, Cdk12, Eif6, Atic, Tubg1, Inhca, Pot1a, Anln,
Zfp174, Ppp3cb, Zbtb7a, Cep112, Lrp2bp, Crocc, Acox3, Nme1, Zfp746, Abcb8, Tmem94, Ppm1k, Ube2s, Polr1h, Lman2l, S100a6, Pcsk7, Hbp1, Paqr3, Wdr90, Morf4l1, Pttg1, Ctsh, Rps15a, Mllt1,
Prox2, Nucleolin, Ube2n, Tecpr2, Fbxo28, Cbarp, Polr1d, Gm49342, Zfp260, Srek1ip1, St7l, Isyna1, Zcchc8, Gcnt1, Fam53c, Prkag1, Zfp563, Smad2, Ralb, Actr1a, Ska1, Wdr89, Rpl37, Pheta1, Polr2m,
Hbs1l, Atp13a2, Uevld, Cwc25, Rfc1, Acbd3, Scand1, Otulinl, Zdhhc4, Chmp2a, Snrpa1, Naglu, Alkbh1, Pard6b, Caml, Rfx5, Oser1, Haspin, Zpbp2, Ephx1, Gm5113, Chac2, Lrrfip1, Smg8, Slc5a6,
Esrra, Katnal1, Slc30a6, Xpo7, Dpf2, Fam151b, Mospd3, Abcb9, Elp1, Gar1, Limd2, Pard6a, Zfp281, Rnaseh2c, Ndufa9, Smg7, Nudt16, Son, Nol9, Sirt2, Snx12, Rangap1, Chn1, Atg2b, Capns1,
Ramac, Dclre1c, Eny2, Sil1, Kcnh4, Crk, Lca5l, Gpi1, Ctu2, Dcps, Nras, Slc66a1, H1f1, Dctn6, Ap1m1, Pex26, Hmgb1, Gm28539, Taldo1, Trp53, Bend5, 6430548M08Rik, Mrpl41, Rbm4, Mcat,
Fndc11, Schip1, Ubald1, Tmf1, Zkscan8, Eci1, Polr1f, Pdss1, Psmc3ip, Wfdc3, Tbc1d13, Casp8ap2, Edem1, Arhgef7, Zc3hc1, Med16, Slc25a17, Col15a1, Imp4, Ehd1, Klf10, Stpg1, Pepd, Gramd4, Mtch2,
Mapre1, Mettl18, Knl1, Fyttd1, Supt5, Dcaf8, Ipp, Capn3, Gmds, Tmem101, Ptcd1, Oxa1l, Dapp1, Stx4a, Pprc1, Rplp0, Tcf25, Rex1bd, Pik3cg, Hint2, Gtf2a1, Dcaf13, Ankrd46, Atp10d, Actr2,
Ift52, Chuk, Lrif1, Msh2, Gemin4, Soat1, 3110070M22Rik, Prickle4, Ppil4, Zfp646, Zfp120, Mfap1a, Phlpp1, Cpeb1, Gnb1l, Vta1, Bak1, Bfar, Ywhaz, Usp16, Sack1d, Unc13d, Mvd, Lmo2, Gtf2h4,
Zfas1, Zfp639, Zfp866, Dnajc16, Ppat, Vti1b, Nelfcd, Gins2, Zfp2, Ap1s1, Ppp1r16b, Selenow, Usp37, Ank, Wdr45b, Fip1l1, Mettl15, Cyren, Colgalt1, Capn15, Riox2, Rttn, Ak6, Kansl3, Kdm1b,
Tlcd2, Pik3r5, Mob3a, Nlgn2, Ric8b, Pate2, Csk, Ptpn21, Pycr2, Rpl35, Tdg, Rfc5, Tomm7, Aldh16a1, Elp6, Dmwd, Khnyn, Fryl, Erlin2, Tspan2, Afmid, Nup205, Tspyl4, Rbpjl, Cd48,
Gsto2, Zfp46, Pdxdc1, Commd6, Josd2, Mdm4, Surf6, Cep128, Cic, Ncf2, Rom1, Polr2e, Rapgef6, Gpd1l, Tlk2, Tbck, Neu3, Yif1a, Trip13, Ddx41, Exoc6b, Klhl36, Ing3, Gxylt1, Creg1,
Trpt1, Aph1a, Polr3g, Nop16, Slc35a5, Grwd1, Etfa, AU040320, Hnrnpm, Pmaip1, Coq8b, Mmadhc, Gdpgp1, Pabpc4, Pik3ca, Ntpcr, Wdr24, Stk36, Pgp, Lamtor3, Zfp324, BC035044, Pmm1, Lpin2, Csnk1a1,
Tysnd1, Mrgprx2, Upf3b, Mthfd1l, Ccdc77, Kctd3, Ilkap, Edem3, Ntmt1, Bola3, Atxn1l, Dgkz, Dhx9, Gk, Ubc, Dtwd2, Pmpcb, Selenoh, Rabggtb, Dmac2, Sla2, Ints9, Plgrkt, Arhgap19, Plcg1,
Bri3, Arid3b, Srp14, Hip1r, Bcorl1, Mphosph9, Nup133, Ywhaq, Zfp513, Zfp758, Supt7l, Sprtn, Arv1, Gnl2, Cnbd2, Txnrd2, Gins3, Osbpl9, Rnmt, Zc3h14, Mrpl3, Klhl18, Ddx10, Hip1, Znrd2,
Slc38a10, Vps25, Rhoh, Dus1l, B230307C23Rik, Pex11b, Nedd8, Banp, H2ac13, Serpinb9e, Dym, Ccnyl1, Cwf19l2, Znhit1, Atg16l1, Rnf2, Mob4, Rbm41, Odf2l, Trp53i11, Tnfrsf13b, Cdca3, Mtx2, Nr2e1, Trit1,
Snx8, Hadhb, G3bp2, Ap4m1, Pnp, Osbpl8, 2810408A11Rik, Tsc22d3, Ripk1, Arl6ip1, Rpia, Exo5, Pdcd10, Polr3f, Ctdnep1, Ube4b, Gpn1, Akap8l, Agpat3, Cox5b, Cklf, Zfp655, Spag6, H2ac12, Tfpt,
Rbm17, Zfp426, Mrpl12, Oip5, Or10ak16, C2cd2l, Yrdc, Zfp759, Apbb3, Morc3, Acad9, Tbpl1, Mettl8, Rbm8a, Cox15, Gm21981, Sh3bp5l, Fgfr1op2, Brd2, Sec61a2, Nosip, Glrx3, Plk2, Gskip, Zfp384,
Chchd1, Atp6v1g1, Atn1, Man1b1, Mmab, Rad9b, Meak7, Itpr3, Shmt1, Dpm2, Pusl1, Zyx, Brms1l, Tubd1, Lig4, Dpm1, Vps26a, Arhgap22, Asb8, Polr3d, Kif23, Elovl1, Pam16, Zfp456, Idnk,
Tbrg4, Psma2, Zfp944, Cpsf1, Tgfb1, Aimp1, Bclaf1, Pigk, Fhit, Kdm3a, Nudt6, Btbd9, Sgk1, Alcam, Cog4, Mien1, Ap4e1, Zbtb49, Madd, Map10, Fam3a, Golga1, Nxpe3, Arhgap27, Alkbh8,
Tmem209, Mkrn3, Tor1b, Epn1, Nudt5, Hook1, Prss36, Dctn5, Uqcrh, Osbpl5, Cntrl, Rgcc, Ddx42, Park7, Myo7a, Ppp3ca, Sars2, Timm9, Il21r, Natd1, Cage1, Dpp7, Zfand1, Tnk2, Terf2ip,
Rnf169, Sem1, Cped1, Rcan1, Nup58, Nrbp1, Top1, Sod1, Itpr1, Ncdn, Smim14, Tomm6, Irak3, Med9, Gtpbp2, Fbxo45, Wdtc1, Lsr, Atp6v1e1, Dmap1, Seh1l, Atp2a3, Atosa, Fbxl13, Acsl1,
Fbxl18, Rpl23, Zfp865, Slc50a1, Znhit3, Tmed4, Tbl2, Mcoln1, Abhd13, Taf6l, Gm21992, Kmt2d, Ssbp1, Rnf187, Fam204a, Tssk6, Zfp687, Acly, Gm20449, Vps53, Ppp2r5a, Map3k2, Mmachc, Cd79a, Atp5pb,
S100pbp, Tram1, Aldh3a2, Dusp5, Commd9, H2az2, Mrpl22, Fdx2, Srsf11, Dctn2, Mrpl38, Gpatch11, Acot8, Apc, Eif2b1, Pou2af1, Tmem163, Sat1, Actn2, Tfb1m, Odad3, 2310022A10Rik, Slbp, Card10, Ppp2r2a,
Tars1, Taok3, Polr3a, Dcp1a, Syncrip, Churc1, Tsc22d4, Trmu, Cep95, Lamp1, Cfap54, Arhgef1, Comtd1, Ndc1, Csnk2a1, Litaf, Atp6v0e, Timm21, Tpp2, Adk, Nrf1, Rhot1, Tagap, Mto1, Kiaa0895,
Rab24, Klhdc9, Dicer1, Nrtn, Zc3h18, Eif3h, Ddx49, Pde8a, Sesn3, Ist1, Nxf1, Ubb, Mycbp, Polr1e, Hspa8, Zfp182, Leng8, Ndufs6, Zfp740, Mrpl2, Cnst, Ndufa8, Or4x11, Rnf10, Vcpkmt,
Cinp, Cdh24, Tex14, Hars2, Sirt7, Aasdh, Chad, Tmem198, Myl6b, Terf2, Ros1, Eps15l1, Cluh, Otud6b, Kdg4, Dvl1, Polr1has, Ift81, Habp4, Sin3b, Top3a, Trim30a, Kctd21, Nsa2, Brme1,
Adi1, Rheb, Ankfy1, Pdia3, Myo18a, Wars2, Togaram2, Slc1a6, Pias3, Ube2c, Rcc1, Zfp472, Poc1a, Spag5, Anxa5, Rsf1, Fgd3, Mroh1, Eif3l, Bbx, Gm20695, Tmem192, Samsn1, Lyrm7, Mzf1,
Tedc2, Rbm48, Gm10722, Rac2, Zranb2, Arf2, Cops3, Hira, Ift74, Rabl3, Rnf113a2, Arl8b, Nudt16l1, Ift122, Rnaseh1, Suv39h2, Ctbp2, Snx15, Tpt1, Mrpl52, Spg7, Gpatch3, Pigv, Ndufb5, Npm1,
Zfp622, Mvk, Atpsckmt, Tsga10, Mrps33, Dcaf7, Rnf214, Adss2, Phtf1, Zfp93, Lin37, Rhbdf2, Serinc1, Xrn2, Zfp444, Ncaph, Fam114a2, Rrm1, Brat1, Kif14, Zfp148, Hspb6, Katnip, Rad50, Creb3,
Nemp2, Zmiz1, Casp9, Pstk, Actb, G2e3, Rita1, Krabd3, Kat8, Pdzd11, Gaa, Ccng1, Gnpat, Ccnt1, Gm28036, 2010315B03Rik, Midn, Med31, Sla, Dok7, Faap24, Slc20a2, Fancg, H2ac23, Zfp367,
Ttc1, Thoc1, Cdadc1, Ppil3, Tmem231, Ccdc169, Fos, Dtymk, Naf1, Ube3c, Aif1l, Mdh2, BC025920, Tacc3, Cyrib, Hcfc1r1, Fdft1, Nelfa, Rbm38, Srprb, Sh3bp2, Slc66a3, Ccdc22, Hmgxb3, Rpgrip1l,
Nsun4, Xrcc6, 9430015G10Rik, Rbsn, Gpx1, Spata24, Mrpl54, Ubxn2a, Psmc4, Zfp169, Mtg1, Gripap1, Lcp1, Cdk5rap3, Rpl41, Ankrd16, Fbxl3, Gak, Metap2, Laptm5, Wdr36, Ranbp6, Elp2, Rbbp6, Kpna3,
Pcyt1a, Tsr3, Cd68, Fubp3, Arpc1a, Dut, Lrrc46, Cog3, Cdc26, Armc6, Cfdp1, Cdc37, Tmx4, Plekhs1, Cpt2, Hus1, Rps2, Anapc2, Rps19, Hjurp, Gid8, Armc7, Cenps, Mafk, Sipa1l1,
Tmem26, Tspan32, Ate1, Cdk5rap2, Lrrc24, Abcc5, Dync1li1, Megf9, Ap2a1, Dnm2, H2-DMb2, Fez2, Gpatch2, Cstf1, Eif4a2, Tomm34, Rnaseh2a, Mocs2, Tmem120a, Pdlim1, Mrps28, Flna, Atp9b, Cdkn1b, Mospd1,
Rpl7l1, Timmdc1, Shkbp1, N4bp1, Uggt2, Ikbkg, Rufy4, Sema6c, Prpf6, Mks1, Tsen34, Sf3b1, Atxn7l3, Def8, Avl9, Dcun1d5, Pno1, Zfp668, R3hcc1l, Ccdc138, Ighv8-5, Eif3g, Ciz1, Hps3, Nol12,
Tma7, Slc2a4, Serinc5, Lrrc41, H2bc3, Pcmtd1, Surf4, Dbnl, Rps6ka5, Dram1, Tex10, Ndufv3, 1700067P10Rik, Unc119, Traj47, Gpr107, Kdm4b, Traf2, Gm28047, Gucd1, Hmgn2, Orc5, Pdlim2, Tbp, Dync1i2,
Pitrm1, Elk1, Znrf2, Itgb2, Fth1, Dip2a, Aldh1l2, Rps10, Pou2f1, Nrde2, Lyrm1, Zfand2a, Plekhg2, Bbs9, Robo1, Atg2a, Cgnl1, Zhx2, Psma1, Acin1, Tmem19, Gtf2h3, Clta, Gtf2f2, Gmpr2,
Cuta, Mrtfa, Traj46, Tmem80, Zzz3, Stap1, Emc1, Mrpl43, Zcchc7, Mtres1, Msn, Abcf1, Alyref, Zfp511, Acaca, Wdfy4, Pbdc1, Rusf1, Rad54b, Papola, Eif3m, Hpf1, Dnajb1, Rab14, Arhgap20,
Krtap26-1, Mkrn2, Ttc36, Hnrnpul2, Trappc1, Ttyh3, Sugct, Rnf6, Rps3a1, Hoxd9, Wdhd1, U2af1l4, Vapb, Ints4, Oma1, Dusp6, Rce1, Il16, Prpf4, Sf3b6, Actg1, Fam32a, Wfs1, Sbds, Helb,
Ufsp1, Pigt, Cenpc1, 2700049A03Rik, Atf7ip, Echs1, Zcchc17, Pnkd, Frmd6, Prkce, Fyn, Cbr1, Gtf3c6, Spef2, Zgrf1, Cxcr5, Ttll11, Nfrkb, Kctd20, Tprn, Tubgcp6, Daglb, Atp11c, Alg8, Adrb2,
Zfp27, Yipf5, Nop10, Llgl1, Akirin1, Rpl21, Bola1, Kat2a, Nktr, Dbp, Zdhhc5, Atox1, Nup153, Trappc2l, Mri1, Mark2, Scarb1, Map3k11, Acad11, Zbtb11, Inpp4a, Atp6v0b, Gm26920, Gopc, Bad,
Bcs1l, Usp5, Itpa, Pacc1, Rubcn, H2ac6, Yipf1, Haghl, Phykpl, Ier2, Whr1, Zfp446, Snx4, Pipox, Nfyb, Pias4, Trbv15, Tmem198b, Ndufs1, Tamm41, Qtrt2, Man2b2, Nthl1, Tpd52l2, Usp48,
Lemd2, Pcbp2, Vcp, Wnk1, Disp2, Dusp19, Ino80e, Elp4, Clec4a3, Cdk5rap1, Sppl2a, Smarca4, Tns1, Dcun1d3, C1d, Tent5b, Nr1h3, Trmt11, Ggt7, Ppp1r15a, Osgepl1, Nuak2, Tle3, Zfyve26, Nup35,
Cep19, Man1a, Gm9903, Csn2, Ube2d1, Zfp933, Crtc1, Shmt2, Fkbp1a, Mlst8, Tmem170, Prkab2, Abhd6, Grb2, Rnf8, Ago2, Ndufa7, Idh1, Ccdc51, Ube2m, Srpra, Prcc, Mrps15, Nmrk1, Clint1,
Fkbp5, Gm10720, Tyrobp, Ikbip, Anp32a, Atad3a, Mnat1, Gatad2b, Dars2, Gtpbp4, Alkbh4, Taf6, Pinlyp, Or6d15, Tm2d2, Mtx1, Lrrc14, Prelid1, Trappc12, Polk, Ezh1, Sdf2, Wdr7, Gm2a, Zfp65,
Pld3, Zbtb43, Als2, Trim17, Cnot11, Zfp213, Nipbl, Tpm3, Snrnp27, Tor1a, Pes1, Commd4, Camk2b, Ndufa12, Por, Glipr1, Ppp2r5d, Gm21738, Zfp799, Mical1, Mmgt2, Gatad2a, Tollip, Mlf2, Gbp7,
Cox7c, Fbxo24, Oas2, Ilf2, Fcrl1, Mrpl55, Gm43720, Proser1, Kif9, Aunip, Dnajc9, Faf1, Ndufaf2, Oard1, Trpm4, Tent5d, Ralgapa2, Ppif, Dhx16, Kbtbd8, Napg, Mrpl21, Lmbrd1, Dip2b, C2cd5,
Phf7, Map2k4, Ttc27, Spag7, Rpl39, Chmp3, Mgme1, Cpeb3, Brf2, Crls1, Vps28, Rap1b, Hsd17b7, Denr, Ppp1r12b, Mroh5, Ibtk, Pfdn6, Nr6a1, Caprin2, LTO1, Pdrg1, Ushbp1, Spns1, Pex5,
Ankle1, B4galt7, Slc9a8, Tle1, Ssbp3, Sdhaf3, Hyal3, Rpl10, H2ac15, Calr, Gtf2e2, Drosha, Topbp1, Prmt9, Ssb, Nubp1, Mrps23, Acot9, Tmem131l, Gpbp1, Paip2b, Plekha4, Begain, Smg5, Pomt1,
Dido1, Gba2, Abt1, Gins4, Men1, Sap30, Galt, Mea1, Phf12, Btd, Ccdc146, Pms1, Elk3, Cdk20, Hibadh, Crot, Trim34a, Ddx23, Acbd4, Mrpl40, Zfp747, Pef1, Trmt10a, Zfp609, Gm8369,
Alg14, Rpp25l, Exosc10, Bard1, Rpl27, Rfc2, Chek1, Arhgap45, H2-Ab1, Stk11ip, Clpp, Tmod1, Flnb, Sepsecs, Gps2, Anapc16, Fam234a, Asb13, Ticrr, Rp2, Acd, Phip, Atg4d, Lztfl1, Creld2,
Rps16, Cep295, Ptpn4, Treml2, Psmb5, Strap, Arap2, Ccdc90b, Itch, Otub1, Dclk2, Cand1, Rmnd1, Brms1, Rmi2, Glo1, Orc1, Nudt21, Rida, Specc1, Spata2, Tfrc, Fastkd2, Dnajc14, Ppp6r3,
Asb1, Golga3, Trappc2b, Tmem186, Dnajc17, Ppil2, Zfp800, Akap11, Slc25a42, Ddx21, Ube3d, Ube2j2, Gm5464, Aagab, Prkar1a, Derl2, Arl11, Map4, Cct4, Qsox1, Micu2, Rilpl2, Ablim2, Phlpp2, Kif20a,
Prxl2a, Nek7, Gorasp1, Tmsb15l, Bub1b, Ppp1r37, Ift27, Cdca8, Dhrs1, Ap3s2, Tmsb4x, Sh3gl1, Pdcd11, Baiap2, Mrfap1, Pbxip1, Rgs14, Aggf1, Ddias, Marchf3, Phgdh, Psmc5, Hps4, Ildr1, Dnajc5,
Lrrfip2, Ash2l, Tmx3, Mob1a, Napepld, Taf1d, Snx16, Iqgap3, Phactr4, R3hdm1, Capza1, Spata6, Pdk2, Atp1b1, Serpinb6c, Cdc25a, Lsm3, Zfp647, Ccnf, Uba6, Psma4, Lpar2, Tpst1, Tti2, Scfd2,
Cpox, Kdm3b, Stx6, Izumo4, Plcd3, Vps50, Siah1a, Eipr1, Mvb12a, Anapc1, Terb1, Msh5, N4bp2l2, Alg13, Zrsr2-ps1, Lmbr1, Wdfy1, Btg1, H2bc12, Vps41, Dcp2, Gnas, Emsy, Zfp786, Gpx8,
Slc16a6, Nsmce4a, Klhl22, Ppwd1, Apeh, Lin52, Ing1, Zfp369, Gorasp2, Rnh1, Diaph3, Smdt1, Pde4b, Apool, Cep152, Ogfod1, Arl4a, Irgq, Bbs1, Sap30l, Erbb3, B4galnt1, Snx29, Psmb7, Trgv6,
Slc33a2, Ccdc157, 1700122O11Rik, Mcm6, Stx16, Ghitm, Zdhhc16, Pacrg, Psmd11, Tmem217, Tmem191, Det1, Map3k3, Cep164, Nmbr, Uqcc2, Taf15, Pi4ka, Rad1, Pan3, Ube2g2, Eps15, Ogfod2, Rnf4, Fiz1,
Snx19, Ect2, Tmprss4, Zmat2, Myd88, Trim46, Ndufb8, Ankrd10, Ppp2r5e, Spsb1, Zfp689, Zfp189, Usp42, Wwp1, Slc38a6, Snapc1, Trim45, Tnrc6b, Nabp2, Pip5k1c, Dhx35, Ube2v2, Khdrbs1, Mre11a, Sugp2,
Alkbh3, Pigq, Zfp280d, Jak1, Ccdc127, Mecr, Dnai3, Map3k8, Spring1, H2-T22, Slc43a2, Aptx, H2-T10, Dnajc11, Zbtb9, Cdk13, Pus3, Zfp830, Rnf157, Rsbn1, Unc45a, Klhl6, Fubp1, Zfp696, Cnksr3,
Hace1, Polrmt, Homer3, Xrcc1, Lasp1, Ccdc78, Fdxacb1, Ccnl1, Ino80c, Tmcc2, Hlx, Btbd6, Slc12a6, Ubap1, Gnptg, Mast3, Sacm1l, Lpxn, Cep83, Kpna2, Iqcc, Afg2a, Xpc, Hccs, Mlh1,
Sarm1, Dnajc7, Zfp619, Cabp1, Rsrp1, Rae1, Lsm6, Rab29, Mtmr10, Nudt1, Irak1bp1, Ifit2, Abca17, Tlcd3a, Hnrnpu, Psmd9, Gmeb2, Coro1c, Inca1, Sh3bp5, Supt3, Jtb, Llph, Lsm4, Nuggc,
Tlnrd1, Mtpap, Creld1, Rock1, St8sia4, Cgrrf1, Lgals8, Hcn3, Lrrc45, Icmt, Chtop, Ndufa10, Cnn3, Trim41, Topors, Rpp14, Osgep, Rcor1, Nmnat2, Timm17a, Ubap2, Isca1, Rbm12, Pmpca, Ccdc73,
Map2k2, Snx14, Zfp874b, Arid4a, Bop1, Mff, Ssrp1, Gdi2, Wdr41, Phf5a, Aff4, Nipal3, Fam181a, Pgam1, Tank, Derl1, Eif2ak1, Vav2, Aen, Ikbkb, Fanci, Tfeb, Fancm, Slc60a2b, Serf2,
Efnb1, Cks2, Chchd7, Scgb1b27, Elmod2, Cbx1, Dexi, Ipo9, Phpt1, Tor1aip1, Spc25, Smap2, Usp53, Tespa1, Aar2, Ccdc61, Atp6v0a1, H2ac21, Thap7, Ptdss2, Lims1, Xrra1, Pus10, Rab40c, Tnfrsf12a,
Glod4, Ppp1r9a, Eed, Pin4, Atrx, Acaa1a, Uba52, Pik3r2, Haus4, Ptma, Gin1, Tmed9, Vamp2, Atp5if1, Ammecr1l, Fosb, Trmt10b, Pfkp, Ube2v1, Prkcsh, Lat, Hspa5, Oxnad1, Creb1, Cdc27,
Tsen2, Tatdn1, Lbr, Pan2, Mdh1b, Slc25a44, Tmem242, Zfp692, Cul5, Tpm2, Pla2g2a, Fen1, Klf9, Sin3a, Ckap5, Ogfrl1, Bnip2, Zng1, Sergef, Ncbp2, Cdc42, Rpl8, Rfc4, Ndufa11, Bloc1s5,
Nme2, Cc2d1b, Gpd2, Map2k1, Zhx3, Pold4, Nherf1, Aurkb, Ubr4, Gtf2h1, Mettl22, Cdc34, Dusp10, Cpne3, Chchd2, Cdc42se2, Pla2g6, Hsp90ab1, Nacc2, Cbx4, Hilpda, Api5, Polr2g, Golgb1, Top2b,
Atp6v1h, Ephb2, Ptpdc1, Lsm10, Mphosph10, Vps29, Rbm26, Cdin1, Cyb5r1, Cilk1, Epc1, Hivep2, Kansl1, Ssmem1, Chchd5, Ripor2, Tmem11, Prmt5, Hs1bp3, Hspbp1, Fam193b, Marf1, Myo10, Atmin, Gpr132,
Trappc11, Ormdl1, Spcs3, Frs2, Cep89, Rraga, Slfn2, Rhof, Ppp4c, Mocs3, Dohh, Rps25, Ppp2r3c, Ube2q1, Pnn, Lsg1, Mat2b, Ano6, Desi1, Gmppa, Kifc5b, Zfp709, Sdc4, Ccdc88b, Zbed4
